# PMC3071979__F2

Organism: Homo sapiens
Source: Harmonizome dataset PFOCR Pathway Figure Associations 2023
Set type: pathway

Inhibition of NFKB signaling retards eosinophilic dermatitis in SHARPIN-deficient mice (Pathway Figure Optical Character Recognition, )

Genes (21):
LPP, EGF, UBE2V1, TRAF6, BMP4, HDAC1, BMP2, TRAF2, LTA, ZAP70, HDAC2, APP, PLCG2, TAB1, MYD88, RELA, SI, INA, TIRAP, CD46, LCK

Study: PMC3071979
Link: https://pfocr.wikipathways.org/figures/PMC3071979__F2.html
